# ATM (ATM serine/threonine kinase)

Organism: Homo sapiens
Source: PTMsigDB
Category: kinase substrate sites curated by PhosphoSitePlus

Substrates and sites (165):
- USP10: T42; S337
- MED1: S872; S1141; S887; S1134; S816; S874; S1147; S953
- YAP1: Y391
- PIDD1: T788
- ID3 (inhibitor of DNA binding 3): S65
- BUB3: S135
- ESPL1: S1660
- SMURF2: S384
- VCP: S326
- PPP1R2 (protein phosphatase 1 regulatory inhibitor subunit 2): S44
- SLC2A1: S490
- PBRM1: S948
- NBN: S343; S278; S615; S397
- HIF1A: S696
- ZNF420: S68
- THOC5: S312; S314; S307
- DDX1: S671; S377
- FUS: S42
- ATM: S367; T1885; S2996; S1893; S440; S1981
- MRE11: S678; S676; S264
- KAT8: T392
- USP15: S678
- SMARCC2: S969
- HNF1A: S249
- HIC1: S713
- BRCA1 (BRCA1 DNA repair associated): S1524; S1387; S1423; S1497; S1189; S1457; S1542
- NSD2: S102
- BUB1: S314
- LARP7: T440
- AVEN: S308; S135
- TP53: S46; S20; S15
- TOPBP1 (DNA topoisomerase II binding protein 1): S853; S554; T1062; S492; S1138
- RASSF1: S135; S131
- RNF20: S545; S522; S172
- H2AX: S139
- MAD1L1: S214
- USP28: S720; S495; S714; S67
- CROCC: S922
- SMC1A: S957; S966
- EZH2: S734
- PTEN: T398; S113
- NFAT5: S1247; S1197; S1367
- TP53BP1: S29; S1778; S1219; S25
- BECN1: T57
- SRPK1 (SRSF protein kinase 1): S408; T326
- RAD18: S403
- BLM: T99; T122
- L3MBTL2: S335
- CDKN1B: S140
- RIF1: S1851
- MDM4: S403
- FBXW7: S26
- COP1: S387
- CREB1: S107; S119; S97; T100
- CHEK1: S345
- MEN1: S394
- TRIM28: S824
- DBN1: S647
- CHEK2: S33; S28; S35; T68; T26
- RNF40: S853; S819; S114
- ZBTB2: S115
- EWSR1: T79
- NABP2: T117
- SPOP: S119
- UFL1: S462
- MDM2: S407; S386; S425; S395; T419; S429
- NHEJ1: S251
- APBB1: S228
- TOP2B: S1134
- PPM1G: S183
- RFWD3: S63; S46
- PAN2: S1003
- ITCH: S161
- MLLT1: S398; S394
- RAD9A: S272
- ZNF148: S202
- TAOK3: S359; S551
- SMARCA4 (SWI/SNF related BAF chromatin remodeling complex subunit ATPase 4): S721
- CHD4 (chromodomain helicase DNA binding protein 4): S1349
- HSP90AA1: T7; T5
- CHUK: S473
- TERF1: S367; S219
- ZNF207: S104
- RPA2: S29; S23; T21
- GIT2: S384; T195
- FBXO31: S278
- NKX3-1 (NK3 homeobox 1): T166; T134
- ABRAXAS1: S406; S404
- RNF138: S124
- UCHL3: S75
- TAOK1: T643; S990; T785
- SP1: S101; S56
- RBBP8: S664; S745
- RAD50: S635
- XPA: S196; S173
- HUWE1: S3797; S3377; S927; S2339; S2636; S3695
- UBR5: S1532; S191; S174; S1679; S2586
- SIAH1: S19
- USP34: S718; S1751
- METTL3 (methyltransferase 3, N6-adenosine-methyltransferase complex catalytic subunit): S43
- TRIM24: S768
- WRAP53: S64
- NRF1: T259
- TP63 (tumor protein p63): S479
- AGER: S391
- BAG6: S26; S218
- PRKAA2 (protein kinase AMP-activated catalytic subunit alpha 2): T172
- SMAD1 (SMAD family member 1): S239
- ZEB1: S585
- PEX5: S141
- FANCD2: S222; S717; T691
- XRCC6: S27; S33
- RANBP9: S550; S603; S181
- KDM2A: T632
- MATR3: S208
- CTTN: S113
- SIM2: S115
- UBQLN4 (ubiquilin 4): S318
- EIF4EBP1: S94
- EHMT2: S569
- DCLRE1C: S503; S649; T656; S645; S648; S516; S647
- UIMC1 (ubiquitin interaction motif containing 1): S205
- COPS5: S320
- WWC1: T1006
- ATF2: S490; S498
- MDC1: T4; T98
- KIFC1: S26
- TDP1: S563; S365; S81
- BTRC: S158
- POLL: T204
- NOP53: T289; S233
- KHSRP: S670; S274
- NUSAP1: S124
- LAMTOR5: S26
- DTYMK: S88
- AATF: S189
- MLH1: S406
- APLF (aprataxin and PNKP like factor): S116
- DGCR8: S677
- E2F1: S31
- RAD17: S646; T633; S656
- RRM2B: S72
- EYA3: S266
- CBL: S866; T640
- PELP1: S1033
- GPS1: S474
- SARS1: S241; S101
- DYRK2: T106; S442
- FANCI: S972; S1121; S730; S559; S556
- PPP2R5C: S520
- KHDC3L: T145; T156
- MCPH1: S322
- WRN: S1141
- SMC3: S1083
- PNKP: S114; S126
- DAXX: S564
- PRPF19: S149
- EP300: S106
- PKM: T328
- MCM3: S535
- PRKDC: T2638; T2609; T2647; S2612; S3205
- SLX4: S1631; S1271; S1138; S1716
- CCDC6: T434
- DCK: S74
- DBF4: S502; T449; S539
